Set: T-box
Species: Caenorhabditis elegans
Database: WormEnrichr library Pfam Domains 2019
Set type: genes whose proteins contain a domain or belong to a family

Genes (21):
- mab-9 (T-box protein 12)
- mls-1 (T-box transcription factor mls-1)
- sea-1 (T-box transcription factor 18)
- tbx-11 (Putative T-box protein 11)
- tbx-2 (T-box protein 2)
- tbx-30 (Putative T-box protein 30/42)
- tbx-31 (Putative T-box protein 31)
- tbx-32 (Putative T-box protein 32)
- tbx-33 (Putative T-box protein 33)
- tbx-34 (Putative T-box protein 34)
- tbx-35 (T-box transcription factor tbx-35)
- tbx-36 (Putative T-box protein 36)
- tbx-37 (T-box protein 37)
- tbx-38 (T-box protein 38)
- tbx-39 (Putative T-box protein 39)
- tbx-40 (Putative T-box protein 40)
- tbx-41 (Putative T-box protein 41)
- tbx-42 (Putative T-box protein 30/42)
- tbx-7 (Putative T-box protein 7)
- tbx-8 (T-box transcription factor tbx-8)
- tbx-9 (T-box transcription factor tbx-9)
